# Increased circulating IgM concentration

Organism: Homo sapiens
Source: Human Phenotype Ontology gene annotations

An abnormally increased level of immunoglobulin M in blood.

Genes with this phenotype in their diseases (35):
- IRF5 (interferon regulatory factor 5): Primary biliary cholangitis (ORPHA:186, frequent)
- FASLG (Fas ligand): autoimmune lymphoproliferative syndrome type 1 (OMIM:601859)
- MMEL1 (membrane metalloendopeptidase like 1): Primary biliary cholangitis (ORPHA:186, frequent)
- NFKBIA (NFKB inhibitor alpha): Hypohidrotic ectodermal dysplasia with immunodeficiency (ORPHA:98813, occasional)
- VPS33A (VPS33A core subunit of CORVET and HOPS complexes): Mucopolysaccharidosis-like syndrome with congenital heart defects and hematopoietic disorders (ORPHA:505248, occasional); mucopolysaccharidosis-plus syndrome (OMIM:617303, 4/5)
- OTULIN (OTU deubiquitinase with linear linkage specificity): autoinflammation, panniculitis, and dermatosis syndrome, autosomal recessive (OMIM:617099, 3/3)
- NSMCE3 (NSE3 component of SMC5/6 complex): lung disease, immunodeficiency, and chromosome breakage syndrome; (OMIM:617241, 3/3)
- PIK3R1 (phosphoinositide-3-kinase regulatory subunit 1): immunodeficiency 36 with lymphoproliferation (OMIM:616005, 3/4)
- SPIB (Spi-B transcription factor): Primary biliary cholangitis (ORPHA:186, frequent)
- RASGRP1 (RAS guanyl releasing protein 1): immunodeficiency 64 (OMIM:618534, 2/2)
- POU2AF1 (POU class 2 homeobox associating factor 1): Primary biliary cholangitis (ORPHA:186, frequent)
- IL12A (interleukin 12A): Primary biliary cholangitis (ORPHA:186, frequent)
- FAS (Fas cell surface death receptor): autoimmune lymphoproliferative syndrome type 1 (OMIM:601859)
- DMRT2 (doublesex and mab-3 related transcription factor 2): spondylocostal dysostosis 7 (OMIM:621523, 1/1)
- SH2D1A (SH2 domain containing 1A): X-linked lymphoproliferative disease due to SH2D1A deficiency (OMIM:308240)
- TNPO3 (transportin 3): Primary biliary cholangitis (ORPHA:186, frequent)
- NHEJ1 (non-homologous end joining factor 1): Cernunnos-XLF deficiency (OMIM:611291, 2/2)
- PGM3 (phosphoglucomutase 3): immunodeficiency 23 (OMIM:615816, 3/9)
- CD40LG (CD40 ligand): hyper-IgM syndrome type 1 (OMIM:308230, 1/1)
- SPPL2A (signal peptide peptidase like 2A): immunodeficiency 86 (OMIM:619549, 2/3)
- DNMT3B (DNA methyltransferase 3 beta): immunodeficiency-centromeric instability-facial anomalies syndrome 1 (OMIM:242860)
- TRAF3 (TNF receptor associated factor 3): immunodeficiency 132B (OMIM:621096, 4/9)
- AICDA (activation induced cytidine deaminase): hyper-IgM syndrome type 2 (OMIM:605258, 15/18)
- IFNGR1 (interferon gamma receptor 1): immunodeficiency 27A (OMIM:209950)
- TNFSF15 (TNF superfamily member 15): Primary biliary cholangitis (ORPHA:186, frequent)
- IKBKG (inhibitor of nuclear factor kappa B kinase regulatory subunit gamma): ectodermal dysplasia and immunodeficiency 1 (OMIM:300291, 6/11); Hypohidrotic ectodermal dysplasia with immunodeficiency (ORPHA:98813, occasional)
- TPP2 (tripeptidyl peptidase 2): immunodeficiency 78 with autoimmunity and developmental delay (OMIM:619220, 1/2)
- COPZ1 (coat protein complex I subunit zeta 1): severe congenital neutropenia 12 (OMIM:621439, 1/3)
- XIAP (X-linked inhibitor of apoptosis): X-linked lymphoproliferative disease due to SH2D1A deficiency (OMIM:308240)
- UNG (uracil DNA glycosylase): hyper-IgM syndrome type 5 (OMIM:608106, 3/3)
- PIK3CD (phosphatidylinositol-4,5-bisphosphate 3-kinase catalytic subunit delta): immunodeficiency 14 (OMIM:615513, 14/17)
- IL12RB1 (interleukin 12 receptor subunit beta 1): Primary biliary cholangitis (ORPHA:186, frequent)
- CD247 (CD247 molecule): immunodeficiency 25 (OMIM:610163, 1/1)
- CD40 (CD40 molecule): hyper-IgM syndrome type 3 (OMIM:606843)
- CASP10 (caspase 10): autoimmune lymphoproliferative syndrome type 2A (OMIM:603909)

Further genes annotated to more specific terms (6):
GPR35, KLHDC8B, MST1, MYD88, SEMA4D, TCF4

Identifier: HP:0003496
Synonyms: Increased IgM levels; Increased levels of IgM
Parent terms: is a Increased circulating immunoglobulin concentration; is a Abnormal circulating IgM concentration
Child terms with annotated genes: Polyclonal elevation of circulating IgM concentration (6); Monoclonal elevation of circulating IgM concentration (1)
